# glioblastoma multiforme

Organism: Homo sapiens
Source: PTMsigDB
Category: disease-associated sites curated by PhosphoSitePlus

Proteins with sites that go up (23):
- ACSS2 (acyl-CoA synthetase short chain family member 2): S267 up; PMID 35190642
- AGAP2 (ArfGAP with GTPase domain, ankyrin repeat and PH domain 2): S279 up; PMID 18487454
- AKAP12 (A-kinase anchoring protein 12): T767 up; PMID 23063527
- ATG5 (autophagy related 5): T101 up; PMID 32186433
- BUB3 (BUB3 mitotic checkpoint protein): Y207 up; PMID 24316223
- CDC25A (cell division cycle 25A): Y59 up; PMID 27485204
- DOCK1 (dedicator of cytokinesis 1): S1250 up; PMID 25468898
- EGFR (epidermal growth factor receptor): Y1016 up; PMID 17575160
- EPHA2 (EPH receptor A2): S897 up; PMID 19573808
- GLUD1 (glutamate dehydrogenase 1): S384 up; PMID 31447391
- IKBKB (inhibitor of nuclear factor kappa B kinase subunit beta): S181 up; S177 up; PMID 23123196
- MOB3A (MOB kinase activator 3A): S38 up; T15 up; PMID 24872389
- P68431: Y41 up; T6 up; S10 up
- PFKP (phosphofructokinase, platelet): Y64 up; PMID 29677490
- PGD (phosphogluconate dehydrogenase): Y481 up; PMID 30824700
- PGK1 (phosphoglycerate kinase 1): T243 up; PMID 30029001
- PKM (pyruvate kinase M1/2): S222 up; S37 up; T328 up; PMID 35048565, 23178880, 30297868
- PLIN2 (perilipin 2): Y232 up; PMID 34077757
- PLIN3 (perilipin 3): Y251 up; PMID 34077757
- PTEN (phosphatase and tensin homolog): Y240 up; PMID 22891331
- TNK2 (tyrosine kinase non receptor 2): Y635 up; PMID 25257795
- TWIST1 (twist family bHLH transcription factor 1): S68 up; PMID 31540485
- YAP1 (Yes1 associated transcriptional regulator): S436 up; PMID 34343821

Proteins with sites that go down (2):
- CTNNA1 (catenin alpha 1): S641 down; PMID 19941816
- SMURF2 (SMAD specific E3 ubiquitin protein ligase 2): T249 down; PMID 35017630
